Organism: Mus musculus
Source: Enrichr library MGI Mammalian Phenotype 2017
Set type: genes associated with a phenotype

Genes (50):
- Smad3 (SMAD family member 3)
- Isl2 (insulin related protein 2 (islet 2))
- Cys1 (cystin 1)
- Arl3 (ADP-ribosylation factor-like 3)
- Pkd2 (polycystin 2, transient receptor potential cation channel)
- Naglu (alpha-N-acetylglucosaminidase (Sanfilippo disease IIIB))
- Prrx1 (paired related homeobox 1)
- Tcof1 (treacle ribosome biogenesis factor 1)
- Mcoln1 (mucolipin 1)
- TP63
- Cftr (CF transmembrane conductance regulator)
- Aqp2 (aquaporin 2)
- Stk11 (serine/threonine kinase 11)
- Aebp2 (AE binding protein 2)
- Agpat2 (1-acylglycerol-3-phosphate O-acyltransferase 2)
- Dlx2 (distal-less homeobox 2)
- Epha1 (Eph receptor A1)
- Dlx5 (distal-less homeobox 5)
- Gad1 (glutamate decarboxylase 1)
- Acan (aggrecan)
- Gpc3 (glypican 3)
- Rfx6 (regulatory factor X, 6)
- Kit (Kit proto-oncogene receptor tyrosine kinase)
- Scarb2 (scavenger receptor class B, member 2)
- Tlx2 (T cell leukemia, homeobox 2)
- Chrna3 (cholinergic receptor, nicotinic, alpha polypeptide 3)
- Slc35d1 (solute carrier family 35 (UDP-glucuronic acid/UDP-N-acetylgalactosamine dual transporter), member D1)
- Creb3l2 (cAMP responsive element binding protein 3-like 2)
- Plvap (plasmalemma vesicle associated protein)
- Col2a1 (collagen, type II, alpha 1)
- Nmnat2 (nicotinamide nucleotide adenylyltransferase 2)
- Npr2 (natriuretic peptide receptor 2)
- Foxp3 (forkhead box P3)
- Dlg1 (discs large MAGUK scaffold protein 1)
- Prdm16 (PR domain containing 16)
- Relb (Relb proto-oncogene, NFKB subunit)
- Pkd1 (polycystin 1, transient receptor potential channel interacting)
- Fam20c (FAM20C, golgi associated secretory pathway kinase)
- Lpin1 (lipin 1)
- Zeb1 (zinc finger E-box binding homeobox 1)
- Hoxa3 (homeobox A3)
- Fezf1 (Fez family zinc finger 1)
- Fes (Fes proto-oncogene, tyrosine kinase)
- Lgr5 (leucine rich repeat containing G protein coupled receptor 5)
- Itpkb (inositol 1,4,5-trisphosphate 3-kinase B)
- Ret (ret proto-oncogene)
- Bicc1 (BicC family RNA binding protein 1)
- Pax9 (paired box 9)
- Nphp3 (nephronophthisis 3 (adolescent))
- Sox18 (SRY (sex determining region Y)-box 18)

Gene list: MP:0001270 distended abdomen
